Pathway: phenylethylamine degradation I
Species: Homo sapiens
Database: Biocyc, Enrichment Map gene sets
Identifier: 2PHENDEG-PWY

Genes (6):
ALDH3A2, AOC3, ALDH2, MAOB, AOC2, MAOA
